# PMC3203325__F2

Organism: Homo sapiens
Source: Harmonizome dataset PFOCR Pathway Figure Associations 2024
Set type: pathway
Association: protein-pathway associations extracted from figures in published literature
Measurement: association by literature curation

XPC: Implications in cancer and oxidative DNA damage (Pathway Figure Optical Character Recognition, )

Genes (8):
POLE, XRCC1, XPC, LIG3, POLK, PCNA, DDB2, ERCC1

Study: PMC3203325
Link: https://pfocr.wikipathways.org/figures/PMC3203325__F2.html
